microRNA set: histone H2A K63-linked deubiquitination (GO:0070537)
Species: Mus musculus
Database: miEAA, GO Annotations indirect mature

microRNAs (3):
- mmu-miR-1192
- mmu-miR-34a-5p
- mmu-miR-495-3p
